# CEBPA (CCAAT enhancer binding protein alpha)

Organism: Homo sapiens
Source: ChEA3 tissue library, all tissues
Content: genes co-expressed with the factor in samples of this tissue

Co-expressed genes (300):
AGPAT2, GPD1, CIDEC, LIPE, PNPLA2, ADIPOQ, AOC3, PLIN1, CFD, DGAT2, TRARG1, GPAM, AQP7, C14orf180, RETSAT, FABP4, PLIN4, CIDEA, SEMA3G, LPL, MAN2B1, LEP, GRAMD4, ALDH2, SLCO2B1,
ACACB, GSN, PC, FCGRT, BOK, ACSL1, FP325317.1, RXRA, GPX1, TMEM37, MGAT1, LGALS12, G0S2, CSF1R, ADH1B, WDR81, TRPM2, SLC38A10, CTDSP1, PARVG, CHRDL1, DEFB132, CAT, KIAA0930, PYGL,
TST, ACSS2, ALDH4A1, PLCB2, RAB44, PLEKHO2, MRAP, THRSP, GRK2, CD36, PCOLCE2, PRKCD, GOLGA8N, NPR1, SLC7A10, GPIHBP1, CES1, SAA1, CLEC11A, CARD9, ADIRF, RPS6KA1, GAA, ECM2, CYBA,
TSPO, NCKAP1L, TREM2, SLC66A2, NR1H3, GPX4, NRROS, SELENOP, MGLL, LGALS9, APOC1, TMBIM1, CACNA2D4, NUCB1, EMILIN2, IL17RA, GRN, GLTPD2, ARAP1, C1QC, ANXA11, ARHGAP4, SH3BP1, GYG2, ACADS,
MAOA, CLCN7, UNC93B1, TBC1D2B, NAGLU, ACADVL, SPI1, RBP4, APOE, FURIN, ANGPTL8, FZD4, KCNAB2, CREG1, ACOT2, ACAA1, USF2, ESRRA, STAB1, ACO1, CTSZ, GLYCTK, LAIR1, OGFR, TMT1A,
NCF4, SCAMP2, EPHX1, SLC27A3, TCIRG1, KIAA2013, SERPINF1, FES, AP5B1, SEPHS2, RAB5C, OAF, SYK, STBD1, ITGAM, TTC7A, ACOX1, DPP7, AP1B1, RAB7B, CYP27A1, GAK, MAP3K11, ACSF2, CD300LG,
APH1A, FUT4, POR, C1orf115, TOM1, MTARC1, CTSD, MYO9B, APOBR, FAH, APOC2, PCK2, PLEKHG6, SLC15A3, GPT, ENGASE, CD302, PPP6R1, PCK1, CD14, TMEM259, APOC4-APOC2, C3, LDHD, PCYT2,
STXBP2, ARRB2, NADK, PLXND1, DGAT1, ITGA7, MYO15B, CD4, PRODH2, LRP3, MXD4, C2, TNFRSF1A, C1QA, ZNF524, SIRPA, RPS6KA4, ADIPOR2, ACP5, ABCD1, STAT6, AL513122.2, GNAI2, ORMDL3, SNTB1,
CD68, ADORA3, SGK2, PSAP, GJB1, EML3, CYFIP1, TMEM127, HMOX1, EFHD2, RARRES2, NPL, RAB20, TNFSF13, SLC25A1, HNMT, AP5Z1, LAMP1, IMPDH1, PPP1R12C, AMDHD2, DOK1, MAPKAPK3, ZNF787, TPSAB1,
TMEM164, ADAP2, DNM2, KCNK13, HSD17B11, KLF16, SDF4, HK3, SLC8B1, C1QB, GFI1, IFI30, TYK2, GSTK1, KLF13, SLC26A1, CCR1, IL6R, ECHDC3, DENND3, PNPLA6, RNH1, TPSB2, SUN2, FBXW5,
CD81, SH3TC1, CYBB, OSCAR, TBXAS1, CCL14, H6PD, LIPA, ASAH1, SLC36A1, PRAM1, ACSM5, DOCK2, ASGR2, IL13RA1, IRAK3, AIFM2, SLC17A9, FERMT3, BAHCC1, CEBPB, TPCN1, WNT11, MLXIPL, RDH5,
TYROBP, CAPG, CAMK1, SLC38A3, NAPRT, IRF5, RIN3, ADCY7, CMKLR1, PPP1R1A, GOLGA8J, ITPK1, KCNIP2, FUT7, MACROH2A1, MAN2C1, PDXK, MOGS, RAPGEF1, SERPINA1, RP5-1052I5.2, ANAPC2, RASSF4, TWF2, GUCD1
